GO term: positive chemotaxis
Species: Gallus gallus
Database: Gene Ontology annotations
Description: The directed movement of a motile cell or organism towards a higher concentration of a chemical.
Identifier: GO:0050918
Synonyms: chemoattraction
Parent terms: is a chemotaxis
Aspect: biological process
Evidence codes: IBA biological aspect of ancestor; IEA electronic annotation

Genes annotated directly (2):
- LGALS3 (galectin 3): involved in, IBA; IEA
- FGF10 (fibroblast growth factor 10): involved in, IBA; IEA

Genes annotated directly: involved in, IEA (23):
- ALKBH1 (alkB homolog 1, histone H2A dioxygenase)
- AvBD1 (avian beta-defensin 1)
- AvBD3 (avian beta-defensin 3)
- AvBD4 (avian beta-defensin 4)
- AvBD5 (avian beta-defensin 5)
- AvBD6 (avian beta-defensin 6)
- AvBD7 (avian beta-defensin 7)
- AvBD8 (avian beta-defensin 8)
- AvBD9 (avian beta-defensin 9)
- BMP4 (bone morphogenetic protein 4)
- COLEC10 (collectin subfamily member 10)
- DEFB4A (defensin beta 4A)
- HGF (hepatocyte growth factor)
- HMGB2 (high mobility group box 2)
- LOC121107581
- MIF (macrophage migration inhibitory factor)
- P46157
- PGF (placental growth factor)
- SCG2 (secretogranin II)
- SCRIB (scribble planar cell polarity protein)
- VEGFA (vascular endothelial growth factor A)
- VEGFC (vascular endothelial growth factor C)
- WNT11 (Wnt family member 11)
